# (N-acetylneuraminyl)-galactosylglucosylceramide N-acetylgalactosaminyltransferase activity

Organism: Sus scrofa
Source: Gene Ontology annotations
Aspect: molecular function
Evidence codes: IEA electronic annotation

Catalysis of the reaction: UDP-N-acetyl-D-galactosamine + (N-acetylneuraminyl)-D-galactosyl-D-glucosylceramide = UDP + N-acetyl-D-galactosaminyl-(N-acetylneuraminyl)-D-galactosyl-D-glucosylceramide.

Genes annotated directly (1):
- B4GALNT1 (beta-1,4-N-acetyl-galactosaminyltransferase 1): enables, IEA

Identifier: GO:0003947
Parent terms: is a acetylgalactosaminyltransferase activity
